deadenylation-independent decapping of nuclear-transcribed mRNA
Gallus gallus, Gene Ontology annotations

Cleavage of the 5'-cap of a nuclear-transcribed mRNA that is independent of poly(A) tail shortening.

Identifier: GO:0031087
Synonyms: deadenylylation-independent decapping
Parent terms: is a mRNA methylguanosine-cap decapping; part of nuclear-transcribed mRNA catabolic process, deadenylation-independent decay
Aspect: biological process
Evidence codes: IBA biological aspect of ancestor; IEA electronic annotation

Genes annotated directly (5):
- EDC4 (enhancer of mRNA decapping 4): involved in, IEA; IBA
- EDC3 (enhancer of mRNA decapping 3): involved in, IEA; IBA
- CNOT4 (CCR4-NOT transcription complex subunit 4): involved in, IBA
- DCP1B (decapping mRNA 1B): involved in, IBA
- DCP1A (decapping mRNA 1A): involved in, IBA
